Organism: Homo sapiens
Source: Harmonizome dataset CTD Gene-Chemical Interactions
Set type: chemical
Association: gene-chemical associations by manual literature curation
Measurement: association by literature curation

Genes (22):
- APP (amyloid beta precursor protein)
- CARTPT (CART prepropeptide)
- FOS (Fos proto-oncogene, AP-1 transcription factor subunit)
- JUN (Jun proto-oncogene, AP-1 transcription factor subunit)
- MAPK1 (mitogen-activated protein kinase 1)
- MAPK3 (mitogen-activated protein kinase 3)
- MEF2C (myocyte enhancer factor 2C)
- NFE2L1 (NFE2 like bZIP transcription factor 1)
- NFKBIA (NFKB inhibitor alpha)
- NOG (noggin)
- NOS2 (nitric oxide synthase 2)
- NOS3 (nitric oxide synthase 3)
- PDE5A (phosphodiesterase 5A)
- PPARA (peroxisome proliferator activated receptor alpha)
- PPARGC1A (PPARG coactivator 1 alpha)
- PTGS2 (prostaglandin-endoperoxide synthase 2)
- RELA (RELA proto-oncogene, NF-kB subunit)
- SIRT1 (sirtuin 1)
- SLCO1B3 (solute carrier organic anion transporter family member 1B3)
- SLCO2B1 (solute carrier organic anion transporter family member 2B1)
- SMAD6 (SMAD family member 6)
- TNF (tumor necrosis factor)

Gene set: icariin
A member of the class of flavonols that is kaempferol which is substituted at position 8 by a 3-methylbut-2-en-1-yl group and in which the hydroxy groups at positions 3, 4', and 7 have been converted to the corresponding 6-deoxy-alpha-L-mannopyranoside, methyl ether, and beta-D-glucopyranoside, respectively. A phoshphodiesterase-5 inhibitor, it is obtained from several species of plants in the genus Epimedium and is thought to be the main active ingredient of the Chinese herbal medicine Herba Epimedii (yinyanghuo). (Chemical Entities of Biological Interest Ontology, CHEBI_78420)
Link: http://ctdbase.org/detail.go?type=chem&acc=C056599
